Organism: Homo sapiens
Source: DisGeNET, all sources
Class: Pathologic Function

Score 0.1 to 0.3 (12):
CD28, CSTA, CTLA4, FLT4, HLA-DRA, LBR, NTRK1, TNFRSF1B, VEGFC, OSMR, GJC2, CARD14

Disease: Lichenification
UMLS: C0023653
